GO term: spindle matrix
Species: Rattus norvegicus
Database: Gene Ontology annotations
Description: A proteinaceous, nuclear-derived structure that embeds the microtubule spindle apparatus from pole to pole in a microtubule-independent manner during mitosis.
Identifier: GO:1990047
Parent terms: is a cellular anatomical structure; part of cytoskeleton
Aspect: cellular component
Evidence codes: ISO sequence orthology

Genes annotated directly (1):
- Zfp207 (zinc finger protein 207): located in, ISO
